GO term: mannosyl-oligosaccharide 1,2-alpha-mannosidase activity
Species: Schizosaccharomyces pombe
Database: Gene Ontology annotations
Description: Catalysis of the hydrolysis of the terminal (1->2)-linked alpha-D-mannose residues in an oligo-mannose oligosaccharide.
Identifier: GO:0004571
Parent terms: is a mannosyl-oligosaccharide mannosidase activity
Aspect: molecular function
Evidence codes: IBA biological aspect of ancestor; IEA electronic annotation; IMP mutant phenotype; TAS traceable author statement

Genes annotated directly (1):
- mns1 (mannosyl-oligosaccharide 1,2-alpha-mannosidase): enables, IMP PMID:16079177; IEA; IBA

Shown not to apply (2):
- ams1 (alpha-mannosidase): enables, IMP PMID:16079177
- mnl1 (alpha mannosidase Mnl1): enables, IMP PMID:16079177; TAS PMID:16079177
